Gene set: miscarriage
Species: Homo sapiens
Database: Harmonizome dataset GAD Gene-Disease Associations
Set type: disease
Association: gene-disease associations curated from genetic association studies
Measurement: genetic association by data aggregation from genome-wide association and other genetic association studies

Genes (8):
TNF, CYP2D6, GSTT1, IL10, GSTP1, CYP1A1, IL6, GSTM1
